GO0046716 muscle cell homeostasis
Mus musculus, miEAA, miRWalk GO mature

microRNAs (16):
mmu-let-7b-5p, mmu-miR-122-5p, mmu-miR-124-3p, mmu-miR-133a-3p, mmu-miR-136-5p, mmu-miR-142a-3p, mmu-miR-15a-5p, mmu-miR-17-5p, mmu-miR-1a-3p, mmu-miR-223-3p, mmu-miR-26a-5p, mmu-miR-30e-5p, mmu-miR-340-5p, mmu-miR-34b-5p, mmu-miR-425-5p, mmu-miR-541-5p
